Organism: Homo sapiens
Source: ChEA3 tissue library, all tissues
Content: genes co-expressed with the factor in samples of this tissue

Co-expressed genes (300):
SRRM2 PRRC2A HCFC1 PRR12 ATXN2L TRRAP CIC HNRNPUL1 KMT2D RP11-958N24.1 KMT2B POM121 NCOR2 POLR2A PKD1P1 ACIN1 PRPF8 LENG8 SETD1A PRRC2B PCNX3 SF1 RAI1 SEC16A KDM5C
HUWE1 SYMPK NUMA1 ATN1 BRD2 WASH5P INTS1 ANKRD52 UPF1 DNM2 SUPT6H ZMIZ2 TAOK2 CHERP CNOT3 KHSRP ILF3 TNRC18 EP400 PHRF1 EIF4G1 FBRS KDM2A U2AF2 DOT1L
BAZ2A MLLT6 UBR4 SCAF1 SBF1 CICP14 INPPL1 ARID1A CABIN1 HTT PTBP1 CREBBP REXO1 EP300 GCN1 ZC3H7B RAVER1 SETD1B SNRNP70 ANAPC2 RP11-1212A22.1 DIDO1 PPP6R1 ZNF592 RPTOR
SMG5 CPSF7 INCENP SKI GTF3C1 BCL9L SF3A2 FUS DVL3 PTPN23 HNRNPL NOP9 NUP210 SEPTIN9 WNK1 POM121C CHD3 TRAPPC10 SNRNP200 MINK1 EEF2 BAG6 MAZ CAPN15 UBTF
MYBBP1A POLE SIPA1L3 STRN4 BLTP2 PIEZO1 MAML1 MTCL2 CLUH CCAR2 ERF ZNF865 HECTD4 FBXL19 CLASRP SAMD4B GATAD2A MDC1 GAK TCF20 MCM3AP SRRT LARP1 NEURL4 SMPD4
MGRN1 TMEM259 MARK2 AKT1 SF3A1 PLCG1 DHX37 PACS1 PBX2 RNF40 TAF15 CARM1 NDOR1 ZSWIM8 GANAB SCRIB CNOT1 MTA1 DDX39B TRIM28 SYNGAP1 SPEN ASXL1 AP3D1 FBRSL1
GBF1 YLPM1 SREBF2 PKD1 DENND4B MPRIP CUL9 UBAP2L DCAF15 PRKCSH ARHGAP35 HIRA PKD1P6 SUPT5H RERE BCOR CPSF1 WDR81 MED12 CAD SIN3B FOXP4 USP19 LDB1 MKI67
NACC1 CIZ1 MOGS NPLOC4 TBC1D9B DDX17 PLXNB2 PPRC1 PRPF19 MYO9B MYH9 ATXN7L3 XAB2 CDK12 USP36 LMNB2 DDX11 AKT2 MBD6 ZNF646 UBA1 ATP13A1 TSC2 URB1 ZNF777
WDTC1 ABCC1 REPIN1 ZNF598 SMG7 MED15 CMTR1 TAF1C ANKRD11 RP11-274B21.2 TNK2 DHX38 VARS1 MAPK8IP3 ULK1 SZRD1 DIAPH1 INO80E LTBP3 NSD1 ABL1 PHF12 ATXN1L CSNK1G2 RTEL1
TCF3 BTBD2 MEF2D RUSF1 GSE1 SMCR8 NUTM2A MLXIP RNF44 WIZ MICAL3 PI4KA CEP170B GRK2 DAZAP1 ARHGEF2 ITPR3 AGO2 SMARCC2 SLC7A1 NPIPA1 TYK2 MAU2 SNAPC4 ARFGAP1
MAP2K7 MAST2 SLC4A2 RAPGEF1 ACTN4 TNPO2 MLLT1 MAN2C1 RBM33 MED25 RANGAP1 CRAMP1 BAHCC1 PPP1R9B PPP1R12C WDR6 SYVN1 MT-ND5 GLYR1 ARHGEF11 ZDHHC5 KDM3B TMEM63A PPAN-P2RY11 SART1
LONP1 MTOR MECP2 SP1 HNRNPUL2-BSCL2 LMNB1 EHBP1L1 SAFB CLPTM1 ZNF609 NBEAL2 ZNF316 ATG2A SMG1 LRP5 CCDC85C SBNO2 SUN2 SMARCD1 NUP153 HDAC7 MAVS RAB35 CHD4 KDM4B

Transcription factor: SRCAP (Snf2 related CREBBP activator protein)
